Organism: Rattus norvegicus
Source: Rat Genome Database disease ontology annotations
Evidence codes: ISO sequence orthology

Genes annotated directly (2):
- Taf2 (TATA-box binding protein associated factor 2): ISO from OMIM; ISO from ClinVar PMID:18414213
- Tbxt (T-box transcription factor T): ISO from ClinVar PMID:25741868

Disease: autosomal recessive intellectual developmental disorder 40
An autosomal recessive intellectual developmental disorder that has material basis in homozygous mutation in the TAF2 gene on chromosome 8q24.
Identifier: DOID:0081205
Synonyms: Mental Retardation, Autosomal Recessive 40; MICROCEPHALY-THIN CORPUS CALLOSUM-INTELLECTUAL DISABILITY SYNDROME; MRT40; NEDFCF; neurodevelopmental disorder with feeding difficulties, thin corpus callosum, and foot deformity; TAF2-RELATED CONDITION
Parent terms: is a autosomal recessive intellectual developmental disorder
